Organism: Escherichia coli K-12
Source: Gene Ontology annotations
Aspect: molecular function
Evidence codes: EXP inferred from experiment; IBA biological aspect of ancestor; IDA direct assay; IEA electronic annotation; IGI genetic interaction; IMP mutant phenotype

Genes annotated directly (2):
- rpiA: enables, IDA PMID:1104357; EXP PMID:12517338; IDA PMID:8366047; IMP PMID:8366047; 2 more
- rpiB: enables, IDA PMID:1104357; IDA PMID:18640127; IDA PMID:8576032; IGI with rpiA PMID:8576032; 2 more

GO term: ribose-5-phosphate isomerase activity
Catalysis of the reaction: aldehydo-D-ribose 5-phosphate = D-ribulose 5-phosphate.
Identifier: GO:0004751
Synonyms: 5-phosphoribose isomerase activity; D-ribose 5-phosphate isomerase activity; D-ribose-5-phosphate aldose-ketose-isomerase activity; D-ribose-5-phosphate ketol-isomerase activity; pentose phosphate isomerase (PPI); phosphopentoseisomerase activity
Parent terms: is a intramolecular oxidoreductase activity, interconverting aldoses and ketoses
